# dilated kidney collecting duct

Organism: Mus musculus (genes given as human orthologs)
Source: Harmonizome dataset MPO Gene-Phenotype Associations
Set type: phenotype
Association: gene-phenotype associations from phenotyping studies of knockout mice
Measurement: association by various assays depending on phenotype

stretched or widened aperture of the luminal space of the collecting ducts (Mammalian Phenotype Ontology, MP_0004860)

Genes (18):
AGT AKR1B1 AQP2 ARHGDIA DCHS1 DLG1 DLG5 EGFR FOXD1 INVS MKS1 NEK8 NPHP3 PCCA SCTR UMOD UOX VAMP8

Link: http://www.informatics.jax.org/searches/Phat.cgi?id=MP:0004860
